Cell type: Proliferative T cell, Stomach, Gastric Cancer
Species: Homo sapiens
Database: CellMarker 2.0
Papers: Single-cell RNA sequencing reveals a pro-invasive cancer-associated fibroblast subgroup associated with poor clinical outcomes in patients with gastric cancer. Theranostics 2022 (PMID 34976204)
Tissue: Stomach
Condition: Gastric Cancer

Marker genes (1):
- MK167: experiment (PMID 34976204)
